Organism: Homo sapiens
Source: GenCC gene-disease validity submissions

Genes (1):
- SLC26A1 (solute carrier family 26 member 1): moderate (autosomal recessive, Ambry Genetics); limited (autosomal recessive, Labcorp Genetics (formerly Invitae)) PMID:24250268 PMID:27210743; limited (autosomal dominant, PanelApp Australia) PMID:20160351 PMID:27125215; limited (autosomal recessive, PanelApp Australia) PMID:20160351 PMID:27125215; 1 more

Disease: nephrolithiasis susceptibility caused by SLC26A1
Identifier: MONDO:0020722
